# Foxn1 (forkhead box N1)

Organism: Mus musculus
Source: DoRothEA, low-confidence levels D and E
Confidence scale: A (highest, curated) to E (lowest, predicted from motifs or co-expression)

Confidence E, negative mode of regulation (1):
- Dsg4 (desmoglein 4)

Confidence E, positive mode of regulation (285):
2200002D01Rik, 2610528J11Rik, AA986860, Aadacl2, Abca12, Acer1, Adgrf4, Adh7, Aldh3b2, Aldh3b3, Alox12b, Aloxe3, Ankrd22, Anxa8, Ap1m2, Arhgap40, Atp13a4, Atp6v0a4, Atp6v1b1, Barx2, Bbox1, Bcl11b, Bicdl2, Bnip5, Bnipl,
Bpifc, Calm4, Calm5, Calml3, Camsap3, Capns2, Casp14, Cblc, Cd164l2, Cdc42bpg, Cdh1, Cdhr1, Cdsn, Ceacam1, Ceacam10, Ceacam2, Cers3, Chp2, Ckmt1, Clca2, Cldn4, Cldn8, Cnfn, Col17a1, Crnn,
Crybg2, Cst6, Ctnnbip1, Cwh43, Cyp24a1, Cyp2c55, Cyp2w1, Cyp4f39, D630039A03Rik, Dapl1, Degs2, Dlx3, Dmkn, Dsc1, Dsc3, Dsg1a, Dsg1b, Dsg1c, Dsg3, Dsp, Duox1, Duoxa1, E2f7, Ehf, Elf5,
Ephx3, Epn3, Eps8l1, Esrp1, Esrp2, Evpl, Fads6, Fam25a, Fat2, Fbxl16, Fgfbp1, Fgfr3, Flg, Flg2, Foxa2, Foxe1, Foxq1, Gata3, Ggt6, Gjb2, Gjb3, Gjb4, Gjb5, Gjb6, Gpr15lg,
Gpr87, Gprin2, Gpx2, Grhl2, Grhl3, Grin1, Gsdmc, Gsdmc2, Gsdmc3, Gsdmc4, Hes2, Hs3st6, Igfl3, Igsf9, Il1f9, Il36rn, Ildr1, Inava, Iqank1, Irx4, Jup, Klc3, Klk11, Klk13, Klk5,
Klk7, Klk8, Kplce, Kprp, Krt1, Krt10, Krt15, Krt16, Krt17, Krt2, Krt23, Krt25, Krt31, Krt32, Krt33a, Krt33b, Krt34, Krt35, Krt5, Krt6a, Krt6b, Krt75, Krt77, Krt78, Krt79,
Krt80, Krtap1-5, Krtap11-1, Krtap3-1, Krtap3-2, Krtap3-3, Krtap4-7, Krtap5-2, Krtdap, Lad1, Large2, Lgals7, Lipm, Lpar3, Ly6d, Ly6g6c, Lypd2, Lypd3, Lypd6b, Mab21l4, Mb, Mt4, Muc15, Mycl, Nccrp1,
Nectin4, Nkpd1, Nmu, Notum, Ntf5, Nuak2, Ovol1, Ovol2, Padi3, Pak6, Pard6g, Pdcl2, Perm1, Perp, Pglyrp3, Pglyrp4, Pik3c2g, Pkp1, Pkp3, Pla2g2f, Pla2g3, Pla2g4d, Pla2g4e, Pla2g4f, Plch2,
Pof1b, Pou2f3, Pou3f1, Ppp1r27, Ppp2r2c, Prkcz, Prr9, Prrg2, Prss8, Psapl1, Psors1c2, Ptk6, Rab25, Rapgefl1, Rbbp8nl, Rdh12, Rhov, Rnf223, Rnf43, Rprml, Rptn, S100a14, S100a2, Sack1b, Sack1c,
Sbsn, Scel, Scgb2a2, Sdc1, Sdr16c5, Sdr9c7, Sema3f, Serpina12, Serpinb11, Serpinb12, Serpinb13, Serpinb3a, Serpinb3b, Serpinb3c, Serpinb3d, Serpinb5, Serpinb7, Sfn, Sh3rf2, Slc39a2, Slc5a1, Slc6a11, Slurp1, Sox21, Spink5,
Spink7, Sprr4, Sptbn2, Sult2b1, Syt8, Tacstd2, Tfap2a, Tfap2b, Tgm3, Tlx1, Tmem154, Tmem40, Tmem79, Tmprss11f, Tmprss13, Tmprss2, Tmprss4, Tns4, Trim29, Trp63, Trp73, Ttc22, Ugt1a10, Ugt1a8, Ugt1a9,
Ulbp1, Unc93a, Unc93a2, Ush1g, Wfdc5, Wnt10a, Wnt4, Wnt7b, Zfp185, Zfp750
